# VraS2-1 iModulon

Organism: Staphylococcus aureus USA300
Source: iModulonDB, dataset staph_precise165
Method: independent component analysis of an RNA expression compendium
Expression variance explained: 0.87%

Member genes:
- USA300HOU_RS03030: protein VraX
- USA300HOU_RS03440: membrane protein
- coiA (USA300HOU_RS15220): competence protein [Function unknown]
- USA300HOU_RS08775: hypothetical protein
- USA300HOU_RS08780: DUF4930 domain-containing protein
- USA300HOU_RS15345: hypothetical protein
- vraR (USA300HOU_RS10220): DNA-binding response regulator [Signal transduction mechanisms]
- vraS (USA300HOU_RS10225): two-component sensor histidine kinase [Signal transduction mechanisms]
- yvqF (USA300HOU_RS10230): transporter [Function unknown]
- USA300HOU_RS10235: hypothetical protein
- USA300HOU_RS13560: hypothetical protein
- USA300HOU_RS13875: hypothetical protein

Regulator: VraS2
Function: Stress Response
Category: regulatory
Overlap with the known regulon: precision 50%, recall 13%
